Disease: nutrition disease
Species: Homo sapiens
Database: Alliance of Genome Resources disease annotations
Description: An acquired metabolic disease that is characterized by an insufficient intake of food or of certain nutrients, by an inability of the body to absorb and use nutrients, or by overconsumption of certain foods.
Identifier: DOID:374
Synonyms: Nutritional Disorder; nutritional disorders; Nutrition Disorder; nutrition disorders
Parent terms: is a acquired metabolic disease; is a Nutritional and Metabolic Diseases
Child terms with annotated genes: overnutrition (532); Infant Nutrition Disorders (1); Malnutrition (144)
Further genes annotated only to more specific terms: 642
Evidence codes: IEA electronic annotation

Associated genes (19):
- OXT (oxytocin/neurophysin I prepropeptide): marker via orthology, IEA based on Oxt (Rno)
- HP (haptoglobin): marker via orthology, IEA based on Hp (Rno)
- SI (sucrase-isomaltase): marker via orthology, IEA based on Si (Rno)
- NEFL (neurofilament light chain): marker via orthology, IEA based on Nefl (Rno)
- RAMP2 (receptor activity modifying protein 2): marker via orthology, IEA based on Ramp2 (Rno)
- ZEB2 (zinc finger E-box binding homeobox 2): marker via orthology, IEA based on Zeb2 (Rno)
- NEFM (neurofilament medium chain): marker via orthology, IEA based on Nefm (Rno)
- ADM (adrenomedullin): marker via orthology, IEA based on Adm (Rno)
- GIP (gastric inhibitory polypeptide): marker via orthology, IEA based on Gip (Rno)
- ACSL1 (acyl-CoA synthetase long chain family member 1): marker via orthology, IEA based on Acsl1 (Rno)
- UGT1A1 (UDP glucuronosyltransferase family 1 member A1): marker via orthology, IEA based on Ugt1a1 (Rno)
- OXTR (oxytocin receptor): marker via orthology, IEA based on Oxtr (Rno)
- COL1A2 (collagen type I alpha 2 chain): marker via orthology, IEA based on Col1a2 (Rno)
- TFRC (transferrin receptor): marker via orthology, IEA based on Tfrc (Rno)
- HPR (haptoglobin-related protein): marker via orthology, IEA based on Hp (Rno)
- BDNF (brain derived neurotrophic factor): marker via orthology, IEA based on Bdnf (Rno)
- NPHS1 (NPHS1 adhesion molecule, nephrin): marker via orthology, IEA based on Nphs1 (Rno)
- COL1A1 (collagen type I alpha 1 chain): marker via orthology, IEA based on Col1a1 (Rno)
- NPHS2 (NPHS2 stomatin family member, podocin): marker via orthology, IEA based on Nphs2 (Rno)
